Organism: Homo sapiens
Source: Harmonizome dataset Kinase Library Serine Threonine Kinome Atlas
Set type: kinase
Association: substrate-kinase associations from high-thorughput phosphoproteomics data
Measurement: protein phosphorylation by PSPA

Genes (100):
STK38, MTSS2, MAP7D1, ZDHHC8, PKP1, TNNI3, KIAA1671, EGFR, BCAR3, KHDRBS1, SHC1, UTP15, VDR, REPS1, GMPR2, RAPH1, PYM1, STK3, STK4, TRPV6, ALYREF, CCDC85C, KSR1, LRCH2, PA2G4,
MSX2, METAP2, AMOT, FRMD4B, AATF, MYH2, MYH1, DIP2C, PARVB, PARVA, PI4KA, ZNF687, PACSIN2, MSH6, PRKCD, SYK, ILK, PLEKHA5, MYH13, NHSL1, SOCS6, CASKIN2, ARHGAP17, ARHGAP18, GIPC1,
SYT6, CBX3, AFAP1L1, BAIAP2L1, RPL4, RPL7, FHDC1, DKC1, STK10, MAP3K11, NOP2, INF2, RICTOR, ITGB4, GSDME, ADAM10, PPP1R13L, ABI1, ADCY2, RASA1, SLK, AGPS, CYTH2, SCN1A, PNP,
TAMALIN, CASR, TTF1, BRAF, KIF14, MAP4K1, MAP4K3, MAP4K2, NOLC1, TLN2, FTSJ1, PTPN6, CGN, LIMK2, LMNA, NHERF1, MTCL2, PDCD11, CARD9, PRR5L, PPFIBP1, JUP, CTNND1, PUM1, MYL9

Gene list: TNIK
TRAF2 and NCK interacting kinase. Germinal center kinases (GCKs), such as TNIK, are characterized by an N-terminal kinase domain and a C-terminal GCK domain that serves a regulatory function (Fu et al., 1999 [PubMed 10521462]).[supplied by OMIM, Mar 2008] (NCBI Entrez Gene Database, 23043)
